# membrane raft

Organism: Candida dubliniensis CD36
Source: Gene Ontology annotations
Aspect: cellular component
Evidence codes: IEA electronic annotation

Any of the small (10-200 nm), heterogeneous, highly dynamic, sterol- and sphingolipid-enriched membrane domains that compartmentalize cellular processes. Small rafts can sometimes be stabilized to form larger platforms through protein-protein and protein-lipid interactions.

Genes annotated directly (1):
- CD36_15810 (uncharacterized protein): located in, IEA

Further genes annotated to more specific terms (2):
- MYO5 (myosin 5)
- SSO2 (syntaxin)

Identifier: GO:0045121
Synonyms: lipid raft
Parent terms: is a membrane microdomain
Child terms with annotated genes: plasma membrane raft (2)
